# protein de-ADP-ribosylation

Organism: Xenopus tropicalis
Source: Gene Ontology annotations
Aspect: biological process
Evidence codes: IBA biological aspect of ancestor; IEA electronic annotation

The process of removing one or more ADP-ribose residues from a protein.

Genes annotated directly (2):
- adprh (ADP-ribosylarginine hydrolase): acts upstream of or within, IEA | involved in, IBA
- LOC493544 (adprh protein): acts upstream of or within, IEA

Further genes annotated to more specific terms (1):
- adprs (ADP-ribosylserine hydrolase)

Identifier: GO:0051725
Synonyms: poly(ADP-ribose) removal from protein; protein amino acid de-ADP-ribosylation; protein poly(ADP-ribose) catabolic process; protein poly(ADP-ribose) catabolism; protein poly(ADP-ribose) degradation; protein poly(ADP-ribose) hydrolysis
Parent terms: is a protein modification process
Child terms with annotated genes: peptidyl-serine ADP-deribosylation (1)
